Organism: Homo sapiens
Source: MSigDB 2026.2.Hs, GO biological process

Members (36):
- ATM (ATM serine/threonine kinase)
- ATR (ATR checkpoint kinase)
- CBL (Cbl proto-oncogene)
- CCL7 (C-C motif chemokine ligand 7)
- CRYAB (crystallin alpha B)
- CXCL10 (C-X-C motif chemokine ligand 10)
- CYBA (cytochrome b-245 alpha chain)
- DCUN1D3 (defective in cullin neddylation 1 domain containing 3)
- EGR1 (early growth response 1)
- ELK1 (ETS transcription factor ELK1)
- FANCD2 (FA complementation group D2)
- GATA3 (GATA binding protein 3)
- HRAS (HRas proto-oncogene, GTPase)
- HSF1 (heat shock transcription factor 1)
- KDM1A (lysine demethylase 1A)
- LIG4 (DNA ligase 4)
- MAP3K20 (mitogen-activated protein kinase kinase kinase 20)
- MDM2 (MDM2 proto-oncogene)
- MEN1 (menin 1)
- MIR21 (microRNA 21)
- PARP1 (poly(ADP-ribose) polymerase 1)
- POLB (DNA polymerase beta)
- PRKAA1 (protein kinase AMP-activated catalytic subunit alpha 1)
- PTPRC (protein tyrosine phosphatase receptor type C)
- RAD51 (RAD51 recombinase)
- RPL26 (ribosomal protein L26)
- SMAD3 (SMAD family member 3)
- TGFB1 (transforming growth factor beta 1)
- TMEM109 (transmembrane protein 109)
- TOP1 (DNA topoisomerase I)
- TP53 (tumor protein p53)
- TSPYL5 (TSPY like 5)
- WRN (WRN RecQ like helicase)
- XRCC5 (X-ray repair cross complementing 5)
- XRCC6 (X-ray repair cross complementing 6)
- YAP1 (Yes1 associated transcriptional regulator)

Gene list: GOBP_RESPONSE_TO_GAMMA_RADIATION
response to gamma radiation
Exact source: GO:0010332
